Organism: Homo sapiens
Source: Gene Ontology annotations
Aspect: biological process
Evidence codes: IDA direct assay; IEA electronic annotation

Genes annotated directly (3):
- MACROD2 (mono-ADP ribosylhydrolase 2): involved in, IDA PMID:23474714; IEA
- MACROD1 (mono-ADP ribosylhydrolase 1): involved in, IDA PMID:23474714; IEA
- OARD1 (O-acyl-ADP-ribose deacylase 1): involved in, IDA PMID:23474714; IDA PMID:23481255

GO term: peptidyl-glutamate ADP-deribosylation
The removal of ADP-ribose from ADP-ribosylglutamate.
Identifier: GO:0140291
Parent terms: is a protein de-ADP-ribosylation
